isolated scaphocephaly
Homo sapiens, GenCC gene-disease validity submissions

Identifier: MONDO:0018112

Genes (1):
- TWIST1 (twist family bHLH transcription factor 1): supportive (autosomal dominant, Orphanet) PMID:17343269
